microRNA set: PIWI-interacting RNA (piRNA) biogenesis
Species: Homo sapiens
Database: miEAA, miRPathDB Reactome mature

microRNAs (3):
hsa-miR-455-5p, hsa-miR-200c-5p, hsa-miR-550a-3p
